Organism: Mus musculus
Source: Gene Ontology annotations
Aspect: molecular function
Evidence codes: IBA biological aspect of ancestor; IEA electronic annotation; ISO sequence orthology; ISS sequence or structural similarity

Genes annotated directly (1):
- Idnk: enables, IEA; ISS; IBA; ISO

GO term: gluconokinase activity
Catalysis of the reaction: D-gluconate + ATP = 6-phospho-D-gluconate + ADP + 2 H+.
Identifier: GO:0046316
Parent terms: is a kinase activity; is a phosphotransferase activity, alcohol group as acceptor
